Organism: Xenopus laevis
Source: Gene Ontology annotations
Aspect: molecular function
Evidence codes: IEA electronic annotation; ISS sequence or structural similarity

Genes annotated directly (3):
- dgcr8.L (DGCR8 microprocessor complex subunit L homeolog): enables, IEA
- drosha.L (drosha ribonuclease type III L homeolog): enables, IEA
- pus10.S (pseudouridine synthase 10 S homeolog): enables, ISS

GO term: primary miRNA binding
Binding to a primary microRNA (pri-miRNA) transcript, an RNA molecule that is processed into a short hairpin-shaped structure called a pre-miRNA and finally into a functional miRNA. Both double-stranded and single-stranded regions of a pri-miRNA are required for binding.
Identifier: GO:0070878
Synonyms: pri-miRNA binding; primary microRNA binding
Parent terms: is a RNA binding
